Gene list: Steroids
Species: Homo sapiens
Database: Harmonizome dataset CTD Gene-Chemical Interactions
Description: Any of naturally occurring compounds and synthetic analogues, based on the cyclopenta[a]phenanthrene carbon skeleton, partially or completely hydrogenated; there are usually methyl groups at C-10 and C-13, and often an alkyl group at C-17. By extension, one or more bond scissions, ring expansions and/or ring contractions of the skeleton may have occurred. Natural steroids are derived biogenetically from triterpenoids. (Chemical Entities of Biological Interest Ontology, CHEBI_35341)
Link: http://ctdbase.org/detail.go?type=chem&acc=D013256
Set type: chemical
Association: gene-chemical associations by manual literature curation
Measurement: association by literature curation

Genes (8):
- STAR (steroidogenic acute regulatory protein)
- GABRB2 (gamma-aminobutyric acid type A receptor subunit beta2)
- POMC (proopiomelanocortin)
- PAPPA (pappalysin 1)
- GABRG2 (gamma-aminobutyric acid type A receptor subunit gamma2)
- IL4 (interleukin 4)
- GABRA1 (gamma-aminobutyric acid type A receptor subunit alpha1)
- TNF (tumor necrosis factor)
